# UDP-alpha-D-glucose metabolic process

Organism: Xenopus tropicalis
Source: Gene Ontology annotations
Aspect: biological process
Evidence codes: IBA biological aspect of ancestor; IEA electronic annotation

The chemical reactions and pathways involving UDP-alpha-D-glucose, a substance composed of alpha-D-glucose in glycosidic linkage with uridine diphosphate.

Genes annotated directly (1):
- ugp2 (UDP-glucose pyrophosphorylase 2): acts upstream of or within, IEA | involved in, IBA

Identifier: GO:0006011
Synonyms: UDP-glucose metabolism
Parent terms: is a nucleotide-sugar metabolic process
